Transcription factor: SOX10 (SRY-box transcription factor 10)
Species: Homo sapiens
Database: ChEA3 tissue library, skin
Content: genes co-expressed with the factor in samples of this tissue

Co-expressed genes (300):
ST3GAL4, MFSD12, MMP17, CABLES1, TNFRSF14, HMG20B, SFTPC, TMCC2, TTYH2, CLCN7, KCNAB2, CYGB, LZTS1, MLPH, CYB561A3, GMPR, MSC, TRIM63, SLC23A2, FAM53B, GPR143, TPCN2, MLANA, TUBB4A, CITED1,
MAP3K11, CYP27A1, AMDHD2, WDR81, TBC1D16, TYRP1, DIPK1C, IL17D, LGI3, FOXD3, HRH2, CAPN3, GPAT4, SLC1A4, TEKTIP1, LGALS3BP, SSTR4, SLC5A10, PLP1, SCARB1, PIR, C10orf90, CORO7, CRYL1, BMF,
CBX3P7, RENBP, TBC1D7, CTSF, MRPL44, PPP1R37, P2RX7, MICAL1, ITPKB, OCA2, IRF4, MBP, SLC6A8, HSF4, ABR, SLC12A7, NSG1, RP11-240G22.1, KRTAP21-1, RUNX3, TYR, TRIB2, GNG7, ABCD1, CDK2,
VSTM2B, TBX2, LGALS3, PAX3, UAP1L1, CCL3, HPCAL1, VAT1, RAB27A, MELTF, C19orf12, TAMALIN, ATP1A1, RP11-28B23.1, STXBP1, CCDC154, SNCA, GJA3, ACCSL, PLOD3, NHLRC4, SORT1, ALX1, TRPV2, SGK1,
GLMP, PARP10, TMEM140, QPCT, TTYH3, RPP25, LLPAC-136A2.1, CTSD, BACE2, HACL2, ATP10A, PSD2, RP11-726G1.1, ITPK1, SLC18B1, MCF2L, KIT, PMEL, DPP7, OR7C1, GPR137B, MIMS2, DUSP4, RAB32, BCL2A1,
QPRT, CFAP61, BAHCC1, PNMA6A, SLC6A17, MC1R, RP11-599J14.2, PLXNC1, SEMA4C, WHRN, RNF144A, GIPC3, KIAA0930, PIK3CD, ACP5, SNX8, HPS4, FCRLA, ASAH1, RRAGD, CRACD, NRTN, RP11-403P17.5, SLC4A2, AP5B1,
PEPD, MGAT5B, MITF, GYPC, A2M, HERC2, NAGLU, FBLL1, ZFYVE27, FAM222A, SLC16A6, PLXNB3, H1-9P, SLC37A1, ABCB5, PCDHGC3, HOXD1, RTN4RL1, MTMR9LP, CEMP1, ATP6V0A1, TMEM215, BHLHE41, FARP2, DSTYK,
MYO5A, CYSLTR2, DNAJA4, GYG2, TDRD3, C8G, FBXW5, TDRD7, ACADS, TRPM1, RP11-160N1.8, CYP2U1, CHRM1, TSPAN10, RASSF3, CDK5R1, RASGEF1C, ARHGEF11, BCAN, HEXA, SEPTIN4, USF2, GREB1, SLC7A8, CCN3,
MYO9B, TSC22D4, SLC45A2, RNPEPL1, PHACTR1, NINJ1, RPS6KA2, PLXNB1, ASB2, BAIAP2L2, FNDC10, CERS1, ATP6V1B2, FERMT3, SLC24A5, LRRC39, EPHX1, FLYWCH1, PAQR8, GPNMB, RTN2, TPP1, FAM167B, BAMBI, RETSAT,
RAP1GAP, VGLL4, PTPRM, DBNDD1, IGSF8, SERPINF1, GHDC, IGSF11, ASPNAT, TRAK2, HAGHL, SLCO4A1, RGS12, NPM2, OSTM1, AGPAT2, PSAP, APOLD1, ACSS1, DIP2C, CC2D1B, C1orf216, TYRO3, PLEKHH1, ARPC1B,
MYO10, OR7E101P, SLC71A2, RP11-566K11.2, MAD1L1, ABCC2, FMN1, RP11-261B23.1, CA14, TMEM229B, AP5Z1, PLEKHM2, PRXL2B, DIRAS1, S100A1, SLC27A1, FOXO4, FCMR, BEST1, FBXO7, GALNTL6, PTCRA, PTTG1IP, ADAM23, ABTB1,
PRUNE2, HRK, ERBB3, PEBP1, GOLGA7B, PLEKHA4, MARCKSL1, EFHD1, MAN2A2, SYNGR1, PCDHGA12, FZD9, DAAM2, CRTAP, FTLP12, GIT1, RP11-494O16.3, CMTM5, MLEC, OSGIN1, RAB38, WDFY1, SEPTIN9, OVOS2P, PHC2
